Organism: Homo sapiens
Source: Gene Ontology annotations (part 2 of 2)
Aspect: cellular component
Evidence codes: EXP inferred from experiment; HDA high-throughput direct assay; IBA biological aspect of ancestor; IC inferred by curator; IDA direct assay; IEA electronic annotation; IGI genetic interaction; IMP mutant phenotype; ISS sequence or structural similarity; NAS non-traceable author statement; TAS traceable author statement

Genes annotated directly, continued:
- ALPP: located in, IDA (part of mononuclear leukocyte) PMID:15907827
- EPHA2: located in, HDA PMID:19581412; IDA PMID:25063885; IEA
- ROBO2: located in, IDA PMID:12504588
- MASP2: located in, EXP PMID:22966085; IEA
- MS4A1: located in, IDA PMID:3925015
- LRRC8A: located in, IDA PMID:14660746
- FCER1A: located in, IDA PMID:1535625
- IL2RG: located in, IDA PMID:15123770; IEA
- SDC1 (syndecan 1): is active in, IBA | located in, IDA PMID:25063885; IEA
- APMAP: located in, IDA PMID:18513186
- RAMP1: is active in, IBA | located in, IDA PMID:14722252
- NGFR: is active in, IBA | located in, ISS; IEA
- MXRA8: is active in, IBA | located in, IEA; ISS (part of astrocyte end-foot) PMID:14603461
- TNFSF4: located in, IDA PMID:18397322
- HBEGF: located in, IDA PMID:12743035; NAS PMID:15289334
- ITGB4: is active in, IBA | located in, IDA (part of embryonic stem cell) PMID:19933311; IDA PMID:21310825
- PCSK6: is active in, IBA | located in, IDA PMID:12535616
- HLA-A: located in, IDA PMID:22031944; IDA PMID:8805302; IDA PMID:8839770; IEA
- PLG: located in, IDA PMID:14699093
- ERP29 (endoplasmic reticulum protein 29): located in, IDA PMID:19995400; IEA
- GREM1: colocalizes with, IEA
- HNRNPU: located in, IDA PMID:7993898; IEA
- CLDND1: located in, HDA PMID:19581412
- EPO: located in, IDA (part of erythrocyte) PMID:14569084
- PDGFB (platelet derived growth factor subunit B): located in, IDA PMID:2538439; IDA PMID:2836953; IDA PMID:291037; IDA PMID:9685360
- NPTN: located in, HDA PMID:19581412
- CPM: located in, HDA PMID:19581412
- PROM1: located in, IDA PMID:16809613; IDA PMID:19384922
- TNFRSF1A: is active in, IDA PMID:22801493 | located in, IEA
- CD38: located in, EXP PMID:2319135; IEA
- C3: located in, EXP PMID:3653927; EXP PMID:3897448; EXP PMID:6903192; EXP PMID:833545; 2 more
- CD1B: located in, HDA (part of dendritic cell, human) PMID:23981064
- PXDN: located in, IDA PMID:25708780; IEA
- AGER: located in, NAS PMID:15457210; IDA PMID:35974093; IEA
- SULF2: is active in, IBA | located in, IDA PMID:12368295; IDA PMID:18687675; IDA PMID:19520866; IDA PMID:35294879; 1 more
- SCARB1: is active in, IBA | located in, IEA; ISS (part of bone marrow macrophage) PMID:21481393
- NOTCH2: is active in, IBA | located in, IDA PMID:9244302
- CXCR4: located in, IDA PMID:10521508; IDA PMID:10644702; IDA (part of T cell) PMID:18308860; IDA PMID:19106094; 2 more
- GZMK: located in, EXP PMID:24711407; EXP PMID:39914456; IEA
- HPN: located in, IDA PMID:16908524; IDA PMID:8346233
- RTN4RL1: located in, IDA PMID:20463223
- TNFRSF10A: is active in, IBA | located in, IDA (part of hepatic stellate cell) PMID:22952982; IEA
- MYH10: is active in, IDA PMID:25428876
- ITGA8 (integrin subunit alpha 8): is active in, IBA | located in, IDA PMID:24439109; IEA
- RTN4RL2: located in, IDA PMID:20463223
- HSPD1: located in, IDA PMID:10663613; IDA PMID:11807771; IDA PMID:15784682; IDA PMID:9243807
- SFRP1: located in, IDA PMID:9192640
- MSN (moesin): located in, IDA PMID:15922359
- GP1BA: located in, HDA (part of platelet) PMID:23382103; IEA
- TRPC4: located in, IDA PMID:19996314
- VEGFA: located in, IDA PMID:17470632
- NCAM1: located in, IDA PMID:10766765
- ABCC2: is active in, IEA | located in, IDA (part of intestinal epithelial cell) PMID:17825285; HDA PMID:19581412
- ITGB1: is active in, IBA | located in, IDA PMID:17158881; IDA PMID:1715889; IDA (part of lymphocyte) PMID:19234460; HDA PMID:19581412; 12 more
- SEMA6C (semaphorin 6C): located in, IMP PMID:12110693
- BACE1: located in, EXP PMID:11466313; IDA PMID:15886016; EXP PMID:17425515; IDA PMID:23109336; 1 more | part of, ISS
- VASN: located in, IDA PMID:15247411
- PLAUR: located in, IDA PMID:15922359
- EFNB1: is active in, IDA PMID:12970314
- SLIT2: located in, IDA PMID:10102268
- KRT4: located in, IDA (part of epithelial cell) PMID:17709412
- SLC11A2: located in, IDA PMID:12475959
- CD47: located in, IDA (part of hematopoietic cell) PMID:11509594; NAS (part of microglial cell) PMID:25795378; ISS (part of macrophage; part of microglial cell; part of myelin; part of Schwann cell; part of oligodendrocyte); ISS (part of endothelial cell; part of spinal cord; part of perivascular space; part of spinal cord)
- BMP10: located in, IDA PMID:17921333
- ENG: is active in, IBA | located in, IDA PMID:18223685
- ITGB2: is active in, IBA | located in, IDA PMID:19029120; IDA (part of lymphocyte) PMID:19234460; IDA (part of mesenchymal stem cell of the bone marrow) PMID:20563599; IDA PMID:23620790; 2 more
- PICALM: located in, IDA (part of capillary endothelial cell; part of prefrontal cortex; part of capillary endothelial cell; part of CA1 field of hippocampus) PMID:26005850
- ADGRG6: located in, IDA PMID:15225624
- LILRA5: located in, IDA (part of peripheral blood mononuclear cell) PMID:19009525
- TNS1: located in, EXP PMID:21768292; IEA
- FCRL4: located in, IDA PMID:16849395; IEA
- SLC7A11: located in, IDA PMID:25063885
- UMOD: is active in, IBA | located in, IDA PMID:20172860
- AMOT: located in, IDA PMID:16043488
- CD63 (CD63 molecule): located in, IDA PMID:15647390; EXP PMID:16917503; EXP PMID:23632027; EXP PMID:24635319; 1 more
- CD22: located in, ISS (part of CNS neuron (sensu Vertebrata)); IEA
- MME: located in, NAS (part of neuron) PMID:15100223
- TEK: located in, IDA PMID:19689429
- HSP90AB1: located in, EXP PMID:21949862; IEA
- CD55: located in, IDA (part of mononuclear leukocyte) PMID:15907827; IEA
- HLA-DMA: located in, IDA PMID:22247549
- FCER1G (Fc epsilon receptor Ig): located in, IDA PMID:1535625; IEA
- CX3CR1: located in, TAS (part of microglial cell; part of neuron) PMID:24352739; IDA PMID:28791023; ISS (part of microglial cell; part of parenchyma; part of mononuclear phagocyte; part of choroid plexus; part of microglial cell); ISS; 2 more
- LRP6: located in, IDA PMID:12897152
- GRIN2B: located in, ISS; ISS (part of hippocampal neuron; part of synapse); ISS PMID:17526495
- ANK3: located in, ISS PMID:21223964
- CSPG4: located in, TAS PMID:10587647; HDA PMID:19581412; IEA
- TPBG: located in, HDA PMID:19581412
- CD24: located in, IDA PMID:16532032; IEA
- NRDC: located in, TAS PMID:12463163
- L1CAM: located in, HDA PMID:19581412; IDA PMID:22973895; IEA
- APOH (apolipoprotein H): located in, IDA PMID:16480936
- VAMP4: located in, IDA PMID:21151919
- SLC4A4: located in, IDA PMID:29500354
- CD209: located in, HDA (part of dendritic cell, human) PMID:23981064
- FZD4: located in, IDA PMID:19643732; IEA
- STX4 (syntaxin 4): located in, IDA PMID:15576373; IDA PMID:20434989; IEA
- PKD1L3: colocalizes with, ISS
- FZD9: located in, IDA PMID:20458727; IEA
- SFRP4: located in, IDA PMID:14760084
- PLXNB3: located in, IDA PMID:16122393
- PLA2R1: located in, IDA PMID:15611272
- HRG: located in, IDA PMID:15220341
- TNFRSF10B: is active in, IBA | located in, IDA (part of hepatic stellate cell) PMID:22952982; IEA
- FZD5: located in, IDA PMID:19643732
- CD86: located in, HDA (part of dendritic cell, human) PMID:23981064
- MICA: located in, IDA PMID:18676862; IDA PMID:8901601
- CA4: located in, IDA PMID:15563508
- ITGAX: is active in, IBA | located in, IDA (part of lymphocyte) PMID:19234460; IC (part of mesenchymal stem cell of the bone marrow) PMID:20563599; HDA (part of dendritic cell, human) PMID:23981064; IEA
- CLIC4: located in, IDA PMID:14569596
- ADAM9: located in, ISS PMID:8647900
- BSN: part of, IEA
- PDIA4: is active in, IBA | located in, IDA PMID:19995400
- HLA-DRA: located in, IDA PMID:21502329
- CD2: located in, IDA (part of T cell) PMID:15345303; IEA
- MPL: located in, IDA PMID:25538044; IEA
- FCRL1: located in, IDA PMID:16849395; IEA
- PLAT: located in, IDA PMID:1632457
- KCNH5: located in, IDA PMID:22855790
- ADA: located in, IDA PMID:11772392; IDA PMID:7594462
- MST1R: located in, HDA PMID:19581412
- FAP: located in, EXP PMID:10593948; EXP PMID:16175601; EXP PMID:17105646; EXP PMID:24717288; 3 more
- AMELX (amelogenin X-linked): located in, IEA; ISS PMID:1734713
- CEACAM5: located in, IDA PMID:2317824; IC PMID:2803308; IEA
- ITGA2: is active in, IBA | located in, HDA PMID:19581412; IDA (part of embryonic stem cell) PMID:19933311; IDA (part of mesenchymal stem cell of the bone marrow) PMID:20563599; IDA PMID:21310825; 3 more
- LRRC32 (leucine rich repeat containing 32): located in, IDA PMID:19651619; IDA PMID:19750484; IEA
- CLEC2D: located in, IDA PMID:20843815
- ANTXR1: is active in, IBA | located in, HDA PMID:19581412; IDA PMID:21129411
- CD226: located in, IDA PMID:16831868
- FGFR2: is active in, IDA PMID:17959718 | located in, IDA (part of smooth muscle cell; part of urinary bladder; part of urothelial cell) PMID:16597614; IEA
- HTR3B: part of, IDA PMID:16571125
- CAPN5: located in, IDA PMID:23055945
- FZD1: located in, IDA PMID:19643732
- CSF1R: located in, ISS; IEA; ISS (part of cerebral cortex; part of neuron; existence overlaps response to ischemia; part of cerebral cortex; part of microglial cell) PMID:8922060
- PTPRC: located in, IDA (part of mature neutrophil) PMID:12100025; IDA (part of T cell) PMID:12354383; IDA (part of T cell) PMID:24337748; IEA

Genes annotated directly: is active in, IBA (64):
- ANOS1 (anosmin 1)
- ANTXRL (ANTXR like)
- CEACAM20
- CEACAM3
- CEACAM4
- CEACAM7
- CFC1 (cryptic, EGF-CFC family member 1)
- CFC1B (cryptic, EGF-CFC family member 1B)
- CLSTN1 (calsyntenin 1)
- CLSTN3 (calsyntenin 3)
- CRIPTO3 (cripto, EGF-CFC family member 3)
- CUZD1 (CUB and zona pellucida like domains 1)
- DCC (DCC netrin 1 receptor)
- EGFL7 (EGF like domain multiple 7)
- EGFL8 (EGF like domain multiple 8)
- FLT3LG (fms related receptor tyrosine kinase 3 ligand)
- GP2 (glycoprotein 2)
- GPC1 (glypican 1)
- GPC2 (glypican 2)
- GPC3 (glypican 3)
- GPC4 (glypican 4)
- GPC5 (glypican 5)
- GPC6 (glypican 6)
- HAVCR1 (hepatitis A virus cellular receptor 1)
- IGSF5 (immunoglobulin superfamily member 5)
- IL18R1 (interleukin 18 receptor 1)
- IL18RAP (interleukin 18 receptor accessory protein)
- IL1R1 (interleukin 1 receptor type 1)
- IL1R2 (interleukin 1 receptor type 2)
- IL1RAP (interleukin 1 receptor accessory protein)
- IL1RAPL2 (interleukin 1 receptor accessory protein like 2)
- IL33R (interleukin 33 receptor)
- IL36R (interleukin 36 receptor)
- ITGA10 (integrin subunit alpha 10)
- ITGA11 (integrin subunit alpha 11)
- ITGA9 (integrin subunit alpha 9)
- ITGBL1 (integrin subunit beta like 1)
- KLRB1
- KLRC1
- KLRC2
- KLRC3
- KLRC4
- KLRD1
- LAG3 (lymphocyte activating 3)
- MSLN (mesothelin)
- MSLNL (mesothelin like)
- NCR2 (natural cytotoxicity triggering receptor 2)
- NEO1 (neogenin 1)
- NOTCH3 (notch receptor 3)
- OIT3 (oncoprotein induced transcript 3)
- OTOA (otoancorin)
- SDC2 (syndecan 2)
- SDC3 (syndecan 3)
- SIGIRR (single Ig and TIR domain containing)
- SLC6A1 (solute carrier family 6 member 1)
- STRCP1 (stereocilin pseudogene 1)
- TECTB (tectorin beta)
- TNFRSF10C (TNF receptor superfamily member 10c)
- TNFRSF10D (TNF receptor superfamily member 10d)
- TREML4 (triggering receptor expressed on myeloid cells like 4)
- UMODL1 (uromodulin like 1)
- VWDE (von Willebrand factor D and EGF domains)
- WIF1 (Wnt inhibitory factor 1)
- ZPLD1 (zona pellucida like domain containing 1)

Genes annotated directly: located in, IEA (126):
- RTN2 (reticulon 2)
- HYAL4 (hyaluronidase 4)
- MMP16 (matrix metallopeptidase 16)
- KCNQ3 (potassium voltage-gated channel subfamily Q member 3)
- PDGFRB (platelet derived growth factor receptor beta)
- HHIP (hedgehog interacting protein)
- IL17RC (interleukin 17 receptor C)
- RSPO2 (R-spondin 2)
- RER1 (retention in endoplasmic reticulum sorting receptor 1)
- SLC32A1 (solute carrier family 32 member 1)
- NTRK1 (neurotrophic receptor tyrosine kinase 1)
- LY9 (lymphocyte antigen 9)
- KCNB1 (potassium voltage-gated channel subfamily B member 1)
- CASR (calcium sensing receptor)
- ADAM2 (ADAM metallopeptidase domain 2)
- SEPTIN2 (septin 2)
- ENPP3 (ectonucleotide pyrophosphatase/phosphodiesterase 3)
- SLC9A1 (solute carrier family 9 member A1)
- SLC2A4 (solute carrier family 2 member 4)
- TGFBR2 (transforming growth factor beta receptor 2)
- BMPR2 (bone morphogenetic protein receptor type 2)
- WNT1 (Wnt family member 1)
- EPHB2 (EPH receptor B2)
- SCUBE2 (signal peptide, CUB domain and EGF like domain containing 2)
- CNTN2 (contactin 2)
- CD34 (CD34 molecule)
- SELL (selectin L)
- FERMT2 (FERM domain containing kindlin 2)
- IL2RA (interleukin 2 receptor subunit alpha)
- KCNC1 (potassium voltage-gated channel subfamily C member 1)
- ACHE (acetylcholinesterase (Yt blood group))
- FCRL6 (Fc receptor like 6)
- TRPV2 (transient receptor potential cation channel subfamily V member 2)
- RGMA (repulsive guidance molecule BMP co-receptor a)
- TNR (tenascin R)
- HJV (hemojuvelin BMP co-receptor)
- TSPAN15 (tetraspanin 15)
- CD99L2 (CD99 molecule like 2)
- H2BC1 (H2B clustered histone 1)
- LPL (lipoprotein lipase)
- FGF22 (fibroblast growth factor 22)
- HCN1 (hyperpolarization activated cyclic nucleotide gated potassium channel 1)
- ENTPD6 (ectonucleoside triphosphate diphosphohydrolase 6)
- IL17RB (interleukin 17 receptor B)
- KISS1R (KISS1 receptor)
- CDH17 (cadherin 17)
- CD93 (CD93 molecule)
- HSPA2 (heat shock protein family A (Hsp70) member 2)
- KIT (KIT proto-oncogene, receptor tyrosine kinase)
- TNFRSF12A (TNF receptor superfamily member 12A)
- SLC6A2 (solute carrier family 6 member 2)
- BTN2A2 (butyrophilin subfamily 2 member A2)
- SLC34A1 (solute carrier family 34 member 1)
- CD9 (CD9 molecule)
- EPHA4 (EPH receptor A4)
- SRPX (sushi repeat containing protein X-linked)
- KDR (kinase insert domain receptor)
- COL23A1 (collagen type XXIII alpha 1 chain)
- ABCA1 (ATP binding cassette subfamily A member 1)
- NTSR1 (neurotensin receptor 1)
- WNT7A (Wnt family member 7A)
- CD4 (CD4 molecule)
- SCARA5 (scavenger receptor class A member 5)
- FGFBP1 (fibroblast growth factor binding protein 1)
- S100A10 (S100 calcium binding protein A10)
- CACNG2 (calcium voltage-gated channel auxiliary subunit gamma 2)
- EPCAM
- CACNG4 (calcium voltage-gated channel auxiliary subunit gamma 4)
- ART1 (ADP-ribosyltransferase 1)
- TSPAN8 (tetraspanin 8)
- CD27 (CD27 molecule)
- SLC46A2 (solute carrier family 46 member 2)
- TNN (tenascin N)
- KCNJ3 (potassium inwardly rectifying channel subfamily J member 3)
- CRYAB (crystallin alpha B)
- BCAM
- PDGFRA (platelet derived growth factor receptor alpha)
- FUT4 (fucosyltransferase 4)
- TSPAN14 (tetraspanin 14)
- HSP90AA1 (heat shock protein 90 alpha family class A member 1)
- TACR1 (tachykinin receptor 1)
- SLITRK3 (SLIT and NTRK like family member 3)
- LAMP1 (lysosome associated membrane protein 1)
- KCNK2 (potassium two pore domain channel subfamily K member 2)
- ADAMTS9 (ADAM metallopeptidase with thrombospondin type 1 motif 9)
- BSPH1 (binder of sperm protein homolog 1)
- WNT5A (Wnt family member 5A)
- CORIN (corin, serine peptidase)
- ATP5PO (ATP synthase peripheral stalk subunit OSCP)
- ENO2 (enolase 2)
- SLAMF1 (signaling lymphocytic activation molecule family member 1)
- TRPV4 (transient receptor potential cation channel subfamily V member 4)
- IL12B (interleukin 12B)
- ADAM28 (ADAM metallopeptidase domain 28)
- CAV3 (caveolin 3)
- IL12A (interleukin 12A)
- PPFIA2 (PPFI scaffold protein A2)
- WNT5B (Wnt family member 5B)
- ATP5F1A (ATP synthase F1 subunit alpha)
- PKD1 (polycystin 1, transient receptor potential channel interacting)
- WNT6 (Wnt family member 6)
- MRC1 (mannose receptor C-type 1)
- ADGRA2 (adhesion G protein-coupled receptor A2)
- PSEN1 (presenilin 1)
- IL27 (interleukin 27)
- PPFIA4 (PPFI scaffold protein A4)
- CTSZ (cathepsin Z)
- CD200R1L (CD200 receptor 1 like)
- KCNA1 (potassium voltage-gated channel subfamily A member 1)
- ADAMTS7 (ADAM metallopeptidase with thrombospondin type 1 motif 7)
- CD69 (CD69 molecule)
- CLEC1B (C-type lectin domain family 1 member B)
- ADCYAP1R1 (ADCYAP receptor type I)
- SLC1A3 (solute carrier family 1 member 3)
- TNFRSF11A (TNF receptor superfamily member 11a)
- H1-1 (H1.1 linker histone, cluster member)
- CD6 (CD6 molecule)
- FASLG (Fas ligand)
- FSHR (follicle stimulating hormone receptor)
- ASIC1 (acid sensing ion channel subunit 1)
- ACVR2A (activin A receptor type 2A)
- TSPAN33 (tetraspanin 33)
- LRFN1 (leucine rich repeat and fibronectin type III domain containing 1)
- TPO (thyroid peroxidase)
- GPRC6A (G protein-coupled receptor class C group 6 member A)
- GRIN3A (glutamate ionotropic receptor NMDA type subunit 3A)

Genes annotated directly: is active in, IEA (15):
- ADAM32 (ADAM metallopeptidase domain 32)
- GABRB3 (gamma-aminobutyric acid type A receptor subunit beta3)
- TMIGD1 (transmembrane and immunoglobulin domain containing 1)
- ATP1A2 (ATPase Na+/K+ transporting subunit alpha 2)
- SERPINB5 (serpin family B member 5)
- MDGA1 (MAM domain containing glycosylphosphatidylinositol anchor 1)
- DAG1 (dystroglycan 1)
- OCA2 (OCA2 melanosomal transmembrane protein)
- ADAM7 (ADAM metallopeptidase domain 7)
- BLVRA (biliverdin reductase A)
- CD300E (CD300e molecule)
- RS1 (retinoschisin 1)
- CHRD (chordin)
- SARM1 (sterile alpha and TIR motif containing 1)
- SLC1A1 (solute carrier family 1 member 1)

Genes annotated directly: located in, ISS; IEA (20):
- ADAMTS15 (ADAM metallopeptidase with thrombospondin type 1 motif 15)
- ARSB (arylsulfatase B)
- BMPR1A (bone morphogenetic protein receptor type 1A)
- CDH2 (cadherin 2)
- CLEC5A (C-type lectin domain containing 5A)
- CSPG5 (chondroitin sulfate proteoglycan 5)
- EMP2 (epithelial membrane protein 2)
- FZD3 (frizzled class receptor 3)
- FZD6 (frizzled class receptor 6)
- GRIA1 (glutamate ionotropic receptor AMPA type subunit 1)
- HMMR (hyaluronan mediated motility receptor)
- INTU
- NLGN2 (neuroligin 2)
- SHH (sonic hedgehog signaling molecule)
- SRPX2 (sushi repeat containing protein X-linked 2)
- TLN1 (talin 1)
- TNFRSF4 (TNF receptor superfamily member 4)
- TSPEAR (thrombospondin type laminin G domain and EAR repeats)
- WNT3A (Wnt family member 3A)
- WNT4 (Wnt family member 4)

Genes annotated directly: is active in, IBA | located in, IEA (13):
AMBP ANTXR2 CLSTN2 CST8 ITGAE LRFN2 LRFN3 LRFN4 LRFN5 LY6D NOTCH1 SDC4 STRC

Genes annotated directly: located in, ISS (7):
- LAYN (layilin)
- HM13 (histocompatibility minor 13)
- TSHR (thyroid stimulating hormone receptor)
- MICB (MHC class I polypeptide-related sequence B)
- TGFBR3 (transforming growth factor beta receptor 3)
- SLC9A3 (solute carrier family 9 member A3)
- ABCA7 (ATP binding cassette subfamily A member 7)

Shown not to apply (2):
- LRRTM1 (leucine rich repeat transmembrane neuronal 1): located in, IDA PMID:17667961
- TLR3 (toll like receptor 3): located in, IDA PMID:19740627

Complexes and other annotated entities (3):
- Amyloid-beta protein 42 oligomeric complex: located in, IDA (part of cerebral cortex neuron; part of hippocampal neuron) PMID:25390692
- Integrin alpha4-beta1 complex: located in, IMP PMID:8020569
- Integrin alphaX-beta2 complex: located in, IMP PMID:8020569

Further genes annotated to more specific terms (227):
CXCL12, BTN3A2, F10, CTSB, BTNL3, CLEC4A, IGSF21, CLEC4M, LEPR, CRLF2, ENTPD1, CLEC4G, SCNN1B, CD1E, CLEC14A, NRCAM, CTSK, CNTFR, ICOS, TAS2R16, MUC17, FGF8, P2RX7, CCRL2, RAET1G,
MUC16, BTN3A3, ACKR4, ST14, CCR4, PLET1, IL13, MR1, CUBN, FCGRT, TNFRSF13B, FCGR2C, CD1C, SELE, ADGRE1, P4HB, HLA-G, CD274, EPHA5, TNFRSF13C, CAPN2, ALCAM, CLEC10A, VTCN1, IL7R,
FCRLA, CD48, ACKR2, SLC38A1, S1PR1, BTNL8, COLEC11, IL5RA, RAET1L, FCGR1A, CD207, IL6ST, FCER2, LY6G5C, CXCL10, CCR3, IL4R, GFRA1, FLOT1, NEU3, CLEC12B, CHRNA4, ASGR1, PDCD1LG2, MILR1,
BTNL2, SLC7A5, CD8A, GPIHBP1, ADAM21, TNFRSF18, ADAM29, CD14, LILRB1, LCT, CSF2RA, HHLA2, LY6G6C, VSTM5, GSR, CD79B, P2RX1, CEACAM21, CXCR1, GLRA1, LY6G6D, SLC4A3, IL13RA1, CD248, ABCG2,
SEMA7A, MCAM, CD163, CXCR6, ADAM30, IL6R, PECAM1, CD1A, EFNA5, CDH13, FCGR1BP, SELP, DNAI2, CD244, CD3D, GFRA3, IL12RB2, CD84, ICOSLG, F2, INSR, COLEC10, TLR8, ABCC4, ROBO4,
CTLA4, IL9R, CLEC6A, GFRAL, CLEC4C, CCR1, CCR8, TRGV9, ABCG1, IL21R, IL12RB1, IL40, FCGR2A, FCGR3A, ATP1B2, LIFR, IL11RA, ENOX2, ACE, TNFRSF14, SERPINA5, CHRNA7, AQP4, FCRLB, BTN2A3P,
OSMR, XCR1, GFRA2, SCNN1A, FCGR3B, BTN1A1, CSF3R, ULBP3, ULBP1, TCN2, CSF2RB, ERMAP, SPA17, CLEC4E, CLEC4D, MS4A2, CD83, GFRA4, ANO1, ANXA5, LRRC24, SLAMF6, ANPEP, FCGR2B, CXCR5,
HFE, BTN3A1, CHRNB2, LY6G5B, EPOR, ASTN1, ASGR2, CD5, CLEC2B, SCNN1G, IL17A, TNFRSF9, STAB2, ENPEP, GRIA2, CLEC4F, PKHD1, CD3G, TFR2, HEPACAM, BTNL9, TMEM123, AZGP1, IL31RA, CD163L1,
PDCD1, IL3RA, MOG, SLAMF7, CD276, CLEC2A, SLC22A11, CRLF1, ECE1, IL13RA2, CD3E, TMC1, BTNL10P, CD19, TRPM8, LRP2, ADGRA3, CCR2, ATP6AP2, CD79A, CXCL9, PRND, MFGE8, RAET1E, CLPTM1,
ADAM20, BTN2A1

GO term: cell surface
The external part of the cell wall and/or plasma membrane.
Identifier: GO:0009986
Synonyms: cell associated; cell bound
Parent terms: is a cellular anatomical structure
Child terms with annotated genes: external side of plasma membrane (386)
